abnormal olfactory receptor morphology
Mus musculus, Mouse Genome Informatics, Mammalian Phenotype annotations of single-gene genotypes

any structural anomaly of the proteins, usually projecting from the cilia of olfactory receptor neurons, that specifically bind odorant molecules and trigger responses in the specialized neurons of the olfactory epithelium

Identifier: MP:0001003
Parent terms: is a abnormal olfactory sensory neuron morphology

Genes whose perturbation gives this phenotype (2):
- B3gnt2 (UDP-GlcNAc:betaGal beta-1,3-N-acetylglucosaminyltransferase 2): B3gnt2<Gt(KST308)Byg>/B3gnt2<Gt(KST308)Byg> PMID:15728829
- Or2b4 (olfactory receptor family 2 subfamily B member 4): Or2b4<tm4Mom>/Or2b4<tm4Mom> PMID:19923288; Or2b4<tm5(cre)Mom>/Or2b4<+> PMID:23688909; Or2b4<tm3Mom>/Or2b4<+> PMID:23688909
